GO term: maintenance of blood vessel diameter homeostasis by renin-angiotensin
Species: Homo sapiens
Database: Gene Ontology annotations
Description: The process in which the diameter of a blood vessel is changed due to activity of the renin-angiotensin system.
Identifier: GO:0002034
Synonyms: regulation of blood vessel diameter by renin-angiotensin
Parent terms: is a regulation of systemic arterial blood pressure by renin-angiotensin; is a blood vessel diameter maintenance
Child terms with annotated genes: angiotensin-mediated vasodilation involved in regulation of systemic arterial blood pressure (2)
Aspect: biological process
Evidence codes: IC inferred by curator; IDA direct assay; IEA electronic annotation; ISS sequence or structural similarity; TAS traceable author statement

Genes annotated directly (3):
- AGTR1 (angiotensin II receptor type 1): involved in, IC PMID:10993080; IDA PMID:25913193; IDA PMID:26420482
- SERPINF2 (serpin family F member 2): involved in, ISS; IEA
- AGT (angiotensinogen): involved in, TAS PMID:10406457; IDA PMID:1567413

Further genes annotated to more specific terms (2):
AGTR2, MRGPRD
